Organism: Mus musculus
Source: miEAA, GO Annotations indirect mature

microRNAs (58):
- mmu-let-7b-5p
- mmu-miR-106a-5p
- mmu-miR-10a-5p
- mmu-miR-10b-5p
- mmu-miR-1192
- mmu-miR-1195
- mmu-miR-1199-5p
- mmu-miR-129-5p
- mmu-miR-135a-5p
- mmu-miR-136-5p
- mmu-miR-139-5p
- mmu-miR-140-3p
- mmu-miR-15a-5p
- mmu-miR-16-5p
- mmu-miR-17-5p
- mmu-miR-1895
- mmu-miR-1896
- mmu-miR-1933-3p
- mmu-miR-1953
- mmu-miR-19b-3p
- mmu-miR-1a-3p
- mmu-miR-200b-3p
- mmu-miR-203-3p
- mmu-miR-206-3p
- mmu-miR-20a-5p
- mmu-miR-290a-5p
- mmu-miR-292a-5p
- mmu-miR-297a-5p
- mmu-miR-29b-1-5p
- mmu-miR-301b-3p
- mmu-miR-3074-2-3p
- mmu-miR-3082-5p
- mmu-miR-3089-5p
- mmu-miR-3097-3p
- mmu-miR-3100-5p
- mmu-miR-329-3p
- mmu-miR-339-5p
- mmu-miR-340-5p
- mmu-miR-3473d
- mmu-miR-362-3p
- mmu-miR-362-5p
- mmu-miR-431-5p
- mmu-miR-450b-3p
- mmu-miR-466f-3p
- mmu-miR-466i-3p
- mmu-miR-495-3p
- mmu-miR-509-5p
- mmu-miR-5135
- mmu-miR-539-5p
- mmu-miR-541-5p
- mmu-miR-544-5p
- mmu-miR-669e-5p
- mmu-miR-674-5p
- mmu-miR-706
- mmu-miR-717
- mmu-miR-758-3p
- mmu-miR-804
- mmu-miR-9-5p

microRNA set: peptidase activator activity (GO:0016504)
